Organism: Homo sapiens
Source: Harmonizome dataset Pathway Commons Protein-Protein Interactions
Set type: interacting protein
Association: protein-protein associations from low-throughput or high-throughput protein-protein interaction data
Measurement: association by data aggregation

Genes (27):
NOTCH3, CALR, HGS, CD46, FBXW7, CANX, THBS1, UBC, ADAM10, RBPJL, NOTCH1, MIB1, DLL3, JUN, AFDN, MIB2, MFAP2, POFUT1, EPS15, FOS, RBPJ, MFAP5, LFNG, NOTCH2, DNM1,
MFNG, ADAM17

Gene set: JAG1
jagged 1. The jagged 1 protein encoded by JAG1 is the human homolog of the Drosophilia jagged protein. Human jagged 1 is the ligand for the receptor notch 1, the latter a human homolog of the Drosophilia jagged receptor notch. Mutations that alter the jagged 1 protein cause Alagille syndrome. Jagged 1 signalling through notch 1 has also been shown to play a role in hematopoiesis. [provided by RefSeq, Jul 2008] (NCBI Entrez Gene Database, 182)
Link: http://www.ncbi.nlm.nih.gov/gene/182
